increased cellular ATP level
Mus musculus, Mouse Genome Informatics, Mammalian Phenotype annotations of single-gene genotypes

elevated concentration of the major energy source adenosine triphosphate inside cells

Identifier: MP:0014245
Synonyms: elevated cellular ATP level
Parent terms: is a abnormal cellular ATP level

Genes whose perturbation gives this phenotype (2):
- Coxfa4l3 (cytochrome c oxidase associated subunit FA4L3): AA467197<em1Nyam>/AA467197<em1Nyam> PMID:38296961
- Mldhr: Mldhr<em1Zhgn>/Mldhr<em1Zhgn> PMID:33406399
